KAAG1 (Homo sapiens): relations recorded in curated interaction databases

KAAG1 interacts with FAAP100 (BioGRID) [PMID 33961781]; MAN2C1 (BioGRID) [PMID 33961781]; NME2P1 (BioGRID) [PMID 33961781]; RHOU (BioGRID) [PMID 26598620]; TUBA3C (BioGRID) [PMID 33961781].